Organism: Homo sapiens
Source: Enrichr library Azimuth 2023
Set type: marker genes of a cell type
Resource: https://azimuth.hubmapconsortium.org/

Genes (9):
CADM2 DCC DSCAM MEIS2 MIR181A1HG RORB RP11-689K5.3 SYT1 ZNF385D

Set: Fetal Development-L1-Amacrine Cells
